Gene set: GSX2 human tf ARCHS4 coexpression
Species: Homo sapiens
Database: Enrichr library ARCHS4 TFs Coexp
Set type: genes whose expression correlates most with the named gene across public RNA-seq samples
Resource: http://amp.pharm.mssm.edu/archs4

Genes (299):
TUBB3P1, CCNE2, CTB-50E14.5, PJA1, KATNBL1P6, RPL39P34, ASF1A, TMEM65, FOXG1, GARS1, DLL1, SLC35F1, RP11-17M15.2, DCTN6, AL353662.1, TOX3, PCDHB8, RP11-1305N21.3, RP5-1028K7.3, ANK2, MMGT1, PIK3R3, NKX2-1, SLITRK2, AC004824.1,
ZNF584, RP11-831F12.3, PCDHB12, ANGPTL1, NPHP3-ACAD11, LYPD1, SRP54, TIMM44, LCORL, RGPD2, OR4A49P, SRSF12, RAB8B, ACTR1A, PTPRZ1, ZNF677, LSM12P1, ALG9, SNRPE, NCBP2, EFCAB7, ZEB1, P4HA1, SNAI1, PHYHIPL,
PSPHP1, PTP4A1, RCN2, GSTA4, RAN, PSMC1P1, CRMP1, FBXO11, ABCB6, ACAD11, C22orf31, HSPA13, CNN3, MAGED4, ZNF708, PIGU, RP11-762H8.2, PDPN, RP1-161C16.1, TUBB2B, DLX1, TMEM184C, ZNF479, DPYSL5, CORO1C,
SEMA5B, NSDHL, MINDY3, HSF2, RP11-208G20.2, TTYH1, IDI1, TMSB4X, CREB5, SETD4, SFTA3, ZNF254, B3GALT1, TUBA1A, RNF180, AC002310.13, RO60, FAM218A, HNRNPC, FABP7, BCHE, YWHAZP5, GGT7, BTF3L4, AF224669.3,
SPAG9, SMIM45, SOX4, ATAT1, SOX11, HAT1, TRIM16L, CHADL, AC243734.1, DLX5, VEPH1, THAP10, SDCBP, KCNK10, RHBDL1, ANAPC13, PPP1R15A, RP11-561C5.4, CHIC2, WNT11, POLR1G, RP11-673D15.9, POU3F3, RAB1A, SNCAIP,
RTN3, TPGS2, MAGED4B, SLC35G2, MAMDC2, GAD2, ST8SIA2, CHD7, RP5-1049N15.2, AL590762.10, RAB18, RP11-728K20.1, VTA1, RP11-95J11.1, UBXN7, KLHL11, MAGED2, DLL3, VPS45, PNMA1, RABL3, CTD-2575K13.6, BNIP3, GNAI3, SOX6,
PHB1P6, KCTD13, CTD-2206G10.2, DNAAF2, CTC-493P15.2, ZNF138, TMEM128, USP11, CLHC1, SEPTIN7, RP11-539G18.1, BRMS1L, EPS15P1, MORN4, POU5F2, TRAM1L1, COQ2, ATP9B, FIBIN, MACROH2A2, OR9N1P, RP11-573M3.3, MARCKS, ZNF22, ERMARD,
NCAN, ELOVL2, LRRC40, PTPRD, AC226119.4, TRIQK, EID1, ATF7IP, KNOP1P4, ZNF730, HMGN2, RP11-760D2.13, FER1L6, ZNF346, ARL2BP, TCF12, RP11-296E7.1, DEFB108B, CRADD, SKA2, ROBO1, RP11-603J24.7, TMEM39B, RFX4, THUMPD2,
CTA-246H3.11, SLC10A4, PCNX4, CCNJ, YWHAQ, JPT1, CTC-338M12.13, RP11-277B15.1, SRR, IGDCC4, COQ5, CTD-2266L18.1, DDX5, DLX2, GTF3C3, CKB, AC073476.1, CNTN4, FRMD4A, PRTFDC1, ZNF606, CIAPIN1, PAIP2, ALG1L10P, RP11-1415C14.3,
SALL3, RND3, NR2E1, AC006355.3, HMGCS1, SULT1C5P, CTD-2054N24.1, ZNF880, SUMO2P7, ADGRV1, MACIR, DAOA, PLS3, PFN2, SOX1, SLC1A3, ZNF20, PYURF, MBIP, PMF1-BGLAP, SNTG1, TMSB15A, TUBB2BP1, PCDHB16, ZNF845,
MTRNR2L12, AC133644.3, AC004824.2, MAP2, FAM187A, SUCLG1, SETP10, SSXP10, SGCB, MOK, OLFM5P, CTD-2012J19.2, BNIP3P24, C17orf100, PGAP1, MAGED1, LDLRAD3, MLLT11, AC073072.1, WSB1, CRB1, MYADML, MAD2L2, PFN4, LIX1,
SRP9, RP11-368J22.2, SP9, TIMM21, CBX5, PON2, HS6ST2, MAP1LC3B2, ZSCAN23, HDAC2, TSPAN3, MARCHF5, ZNF280C, CPEB2, PAPSS1, RP11-447L10.1, AC005086.3, VIPAS39, TRIM36, ETFRF1, MOXD1, ADGRB3, DYNC1I2, GNG5
